Organism: Homo sapiens
Source: ChEA3 tissue library, ovary
Content: genes co-expressed with the factor in samples of this tissue

Co-expressed genes (300):
FOXI1, IRX2-DT, CRH, GATA3, IRX2, TPSP2, SPTSSB, DUSP13B, ATP5F1AP2, PSMD6, CYP4F22, RPSAP53, RPSAP17, RP11-77O7.1, MAOB, CTD-2086L14.1, EEF1A2, PPIAP14, RTN4RL1, RPSAP66, VGF, NME1-NME2, RPSAP29, IRX4, DBNDD1,
RPS17P13, PRDX1P1, BATF, KRT18P25, CLPSL2, RPSAP10, RPL23AP48, LRRC10B, SPMAP2, AC073900.4, CTD-2192J16.15, SPTSSA, RP11-514P8.7, RNFT1P3, NCOA3, UBE2HP1, SULT2B1, CTD-2576F9.1, CIB3, LIN7A, PPM1D, EEF1GP1, RP11-371A22.1, RPS8P10, RP11-983G14.3,
RPSAP39, ALG1L1P, RP11-64K12.1, RPL7AP58, CTC-550B14.1, CYCSP39, SLC25A5P6, MSRB2, SMARCD2, RPL36AP39, IDH2, RPL10P15, AC004129.9, ATP5F1EP2, KRT18P28, RPL13P12, RPSAP32, HEATR6, IRX5, RP11-745A24.2, RP11-283C24.2, PPIAP23, RHOV, RP11-184C23.1, PPIAP31,
EEF1B2P4, RP11-462L8.2, NELFCD, SYT12, INPP5J, RPL36AP45, RPSAP7, XKRX, KRT18P50, TNFRSF18, RPL7AP25, TRIM37, RPL17P43, KRT18P10, RPL23AP96, RP11-646D13.1, RPSAP19, RAB3A, RPL7AP4, RPSAP3, PHB1P20, RP11-107F6.4, AC007365.4, HSPB1P2, PRMT6,
AC022210.2, LMTK3, AVPR1B, SULF2, KRT18P35, PRLR, RPSAP40, ATP6AP1, G6PD, KLF17P2, RPS24P8, PIAS3, PRELID1P1, RP11-324J13.1, BOLA1, NOC2LP1, NHP2P2, RPSAP43, RP11-494K3.2, GALNT6, HSPB1P1, RP11-621K7.1, ZG16B, RPL12P41, KRT32,
KRT18P32, RPS17P2, ELF5, SPATA2L, RPL7AP66, RPSAP45, ABCB9, AC104843.3, NTRK2, RPSAP1, SYT3, ANXA9, ACOT4, FAM178B, CDK7P1, RPSAP76, AC018755.16, EPHA8, NHERF1, AC073072.7, RPL13P, MRPL35P2, TUBD1, LAD1, RP11-448N11.2,
RHOD, RPL4P1, PLOD3, RPL12P10, KB-1683C8.1, RP11-1085N6.1, ISOC2, RPL23AP37, RPSAP8, RPL7AP14, SDHAP3, SP6, MCCC2, IGHE, METRN, RPSAP42, TSPAN13, PTP4A1P1, ALDH3B2, PKHD1L1, RP11-280O24.3, RPL7AP8, ASCL2, RPSAP46, EIF4A1P4,
GOLT1A, RPSAP5, RP11-435F13.2, THOC7, HMGN2P13, MRPL41, RPL12P19, BCAS2, KRT18P68, KRT18P19, PFDN4, KRT18P39, RPSAP49, RPL13AP2, RP11-134F2.7, GNB2, GYG1P3, RP11-399E6.2, ATP5F1E, TMEM205, RPL9P31, H2AJ, BTF3P8, APPBP2, PPDPF,
AP1S1, RPL12P26, B3GALT4, N4BP3, RPS2P48, SPINK4, RPL18P11, UGT1A8, SDSL, RPL36AP10, RP11-133K1.1, RP11-227H15.7, RPSAP27, RPS10P27, RP11-109L13.1, RP11-183G22.1, ARMC10P1, NMB, CALHM1, FOXA1, PPP1R3D, PLPPR2, CKMT1A, RP11-389O22.5, LY6E,
ASS1, RPL6P7, KRT18P65, APRT, RPS15AP40, ASS1P9, EVA1C, AP000620.1, CBX1P4, PTPMT1, RPSAP47, RP11-93K22.1, AC019050.1, AC005017.2, RP4-612B15.2, GPD1L, LLGL2, RP11-448G4.2, RP1-228H13.2, RPL5P8, SSH3, H2AC10P, THEM6, DNAJA1P2, TMTC2,
LDOC1, CA4, CYP4X1, RP11-630I5.1, PHB1P11, KRT18, CEP15, NHP2, CALML5, RP11-51F16.8, KRT8P7, RP11-507E23.1, RP11-1O7.1, KRT18P18, HPDL, RP11-93L14.1, RPL37P23, RPL7AP57, TRBV20OR9-2, RPSAP14, RP11-459A10.1, KRT8P21, KRT18P3, C2CD4D, KRT8P41,
RPL4P2, ARHGDIG, SPDYE13, CT47A1, RPS6KB1, RPL36AP51, RP11-6K23.1, ZNRF1, CKMT1B, UQCRFS1P1, RPL35AP35, ELMO3, CCDC47, RP11-10G12.1, KRT8P8, RPL6P2, RPL7AP31, KRT8P10, TMEM54, ZEB2P1, SH3BGRL, RP11-140L24.3, BLVRB, RPL7AP6, COX6B1P4

Transcription factor: SPDEF (SAM pointed domain containing ETS transcription factor)
